Organism: Homo sapiens
Source: singleCellBase
Tissue: Blood

Markers, PMID 29108279 (5):
MEG3 DCX CD99 SPATS2L ASS1

Cell type: Ctc, Blood
Subtypes: ARMS CTC
Papers: Size-based detection of sarcoma circulating tumor cells and cell clusters
